Organism: Mus musculus
Source: Gene Ontology annotations
Aspect: biological process
Evidence codes: IGI genetic interaction; ISO sequence orthology

Genes annotated directly (3):
- Nos1 (nitric oxide synthase 1, neuronal): involved in, ISO
- Atp7a (ATPase, copper transporting, alpha polypeptide): involved in, ISO
- Hamp (hepcidin antimicrobial peptide): acts upstream of or within, IGI with Slc40a1 (occurs in erythroblast; negatively regulates iron ion transmembrane transport) PMID:21700773

Further genes annotated to more specific terms (2):
- Hamp2 (hepcidin antimicrobial peptide 2)
- Iscu (iron-sulfur cluster assembly enzyme)

GO term: negative regulation of iron ion transmembrane transport
Any process that stops, prevents, or reduces the frequency, rate or extent of the directed movement of iron ions from one side of a membrane to the other by means of some agent such as a transporter or pore.
Identifier: GO:0034760
Synonyms: down regulation of transmembrane iron ion transport; down-regulation of transmembrane iron ion transport; downregulation of transmembrane iron ion transport; negative regulation of iron ion membrane transport; negative regulation of transmembrane iron ion transport; negative regulation of transmembrane iron transport
Parent terms: is a negative regulation of iron ion transport; is a regulation of iron ion transmembrane transport; is a negative regulation of cation transmembrane transport
Regulates: negatively regulates iron ion transmembrane transport
Child terms with annotated genes: negative regulation of iron export across plasma membrane (2); negative regulation of iron ion import across plasma membrane (1)
